Organism: Saccharomyces cerevisiae
Source: YeastEnrichr library GO Molecular Function 2018
Set type: genes annotated to a Gene Ontology molecular function

Genes (29):
- HAT1 (histone acetyltransferase catalytic subunit HAT1)
- ADA2 (chromatin-binding transcription regulator ADA2)
- ELP4 (Elongator subunit ELP4)
- SPT10 (Spt10p)
- YNG1 (Yng1p)
- SAS2 (histone acetyltransferase)
- ACT1 (actin)
- TAF1 (histone acetyltransferase)
- SGF73 (deubiquitination module subunit SGF73)
- TAF9 (chromatin modification protein)
- FUN19 (Fun19p)
- HAT2 (Hat2p)
- NAT4 (N-terminal L-serine N(alpha)-acetyltransferase NatD)
- AHC1 (Ahc1p)
- EAF6 (Eaf6p)
- TRA1 (histone acetyltransferase TRA1)
- ESA1 (NuA4 histone acetyltransferase complex catalytic subunit ESA1)
- TAF12 (Taf12p)
- YNG2 (histone acetyltransferase YNG2)
- SAS4 (Sas4p)
- YOR338W (uncharacterized protein)
- SAS3 (histone acetyltransferase)
- EPL1 (Epl1p)
- GCN5 (histone acetyltransferase GCN5)
- SAS5 (Sas5p)
- HFI1 (Hfi1p)
- ELP3 (Elongator subunit ELP3)
- NGG1 (histone acetyltransferase NGG1)
- ARP4 (Arp4p)

Set: peptide-lysine-N-acetyltransferase activity (GO:0061733)
